GO term: polymeric cytoskeletal fiber
Species: Canis lupus familiaris
Database: Gene Ontology annotations
Description: A component of the cytoskeleton consisting of a homo or heteropolymeric fiber constructed from an indeterminate number of protein subunits.
Identifier: GO:0099513
Parent terms: is a supramolecular fiber; part of cytoskeleton
Child terms with annotated genes: outer dense fiber (3); microtubule (285); intermediate filament (103); actin filament (79)
Aspect: cellular component
Further genes annotated only to more specific terms: 460
Evidence codes: IEA electronic annotation

Genes annotated directly (2):
- DST (dystonin): located in, IEA
- ODF1 (outer dense fiber of sperm tails 1): located in, IEA
